# Autonomic Nervous System Diseases

Organism: Homo sapiens
Source: Harmonizome dataset CTD Gene-Disease Associations
Set type: disease
Association: gene-disease associations by manual literature curation
Measurement: association by literature curation

Genes (121):
ECE1, FAS, CRH, ABCB1, CASP3, PRL, CYP3A4, SOD1, SLC22A2, CAT, NR3C1, FOS, CYP2D6, EGR1, CYP2C9, INS, HTR1A, ADRA2A, IL6, NPY, TH, NUPR1, TNF, IL10, SLC6A4,
IL1B, REN, BDNF, IFNG, AKT1, BAX, MAPK3, MAPK1, FABP1, GH1, KCNH2, CYP3A5, VEGFA, BCL2, BCL2L1, FOSL2, INHBE, SLC22A3, IL2, ADRA1B, GSK3B, SLC2A3, AVP, ABCC3, CYP2C19,
HOMER1, NPPA, GABRA1, FASLG, PARP1, SREBF1, EPO, ADRB1, ALDH1A1, HMOX1, DUSP1, GSTP1, ABCG2, ASNS, IL1A, MAOA, CYP1A2, SGK1, EDN1, CYP1A1, HMGCS1, MAPK14, CXCL8, HTR2C, NR3C2,
CREB1, NISCH, POMC, RELA, AK3, CTNNB1, GAD1, SLC1A2, JUN, CALM2, LSS, CDK5, INHA, NRP1, SLC22A1, SRGN, NFKB1, TP53, TAGLN, GNAS, ADORA1, TUBA4A, CLU, NR1I2, DEPP1,
ICAM1, GCLC, HTR2A, RBM17, LPL, GRIA3, SCD, GABRB3, BIRC2, CCL2, CFLAR, RRM2, TRH, MPO, EDNRB, DRD1, PPP3CA, SLC29A1, CSF2, FN1, ATF3

Link: http://ctdbase.org/detail.go?type=disease&acc=MESH:D001342
